calmodulin-activated dual specificity 3',5'-cyclic-GMP, 3',5'-cyclic-AMP phosphodiesterase activity
Homo sapiens, Gene Ontology annotations

Catalysis of the reactions: 3',5'-cyclic AMP + H2O = AMP + H+ and 3',5'-cyclic GMP + H2O = GMP + H+; this activity is activated by binding to calcium-bound calmodulin.

Identifier: GO:0004117
Parent terms: is a 3',5'-cyclic-AMP phosphodiesterase activity; is a 3',5'-cyclic-GMP phosphodiesterase activity
Aspect: molecular function
Evidence codes: IBA biological aspect of ancestor; IDA direct assay; IEA electronic annotation

Genes annotated directly (3):
- PDE1A (phosphodiesterase 1A): enables, IDA PMID:8557689; IBA; IEA
- PDE1B (phosphodiesterase 1B): enables, IDA PMID:9419816; IBA
- PDE1C (phosphodiesterase 1C): enables, IDA PMID:8557689; IBA; IEA
